Organism: Homo sapiens
Source: Enrichr library Jensen COMPARTMENTS
Set type: proteins located in a subcellular compartment
Resource: http://compartments.jensenlab.org/

Genes (10):
TDRKH PIWIL4 PIWIL2 TDRD1 PIWIL1 TDRD9 MAEL DDX6 TNRC6A DDX4

Set: piP-body
